Organism: Homo sapiens
Source: GTRD 20.06 (part 5 of 7)
Method: at least one ChIP-seq meta-cluster of the factor in the promoter, -1000 to +100 bp from the transcription start site

Bound genes, continued:
AOPEP, RNF145, AC073641.1, LOC102724428, ORMDL2, RPS27AP12, C10orf95, RTEL1-TNFRSF6B, METTL22, NIF3L1, TMEM263, OSGEP, PRDM1, GJC2, HACL2, MTA2, CEBPA, ATG4A, TCP11L2, TTF2, RB1, AC009163.7, AC133552.5, PCSK6-AS1, ZBTB17,
CTNNA1-AS1, PCNX4, SUCLA2-AS1, DNASE1L2, ENSG00000274798, FTH1, SNORA21B, NFU1, ENSG00000262583, ENSG00000270344, ABCE1, DHX58, LAMB2, R3HDM2, CYB5B, LOC105374971, AC064834.1, MYOCOS, BRF1, ACTR1A, TCF7L1, LYSMD2, ENSG00000232352, DDX42, ACSL3,
PRELID3A, SNORD4A, SLC9D1, TBC1D30, DUS4L, NDC1, AL359091.4, EDC4, HMGB3P22, METTL2A, CD58, ENSG00000272459, UBTD2, TRMT44, CEP135, ADGRB2, OR51B3P, KIF5A, RNF32, MBD4, DSN1, ALDH1A3-AS1, HIF1A, WASHC2FP, AC097641.2,
LYSET, DRC8, ENSG00000237580, FAM86JP, TTYH3, POMP, SNORD53, PRKCB, PCF11, FBXO28, KIN, MT-TR, GLB1L, CARM1, PSME3, TMEM65, ENSG00000277577, AL355075.3, DEDD, PLEKHA8, TSTD2, ENSG00000240006, AL158211.2, ENSG00000258968, CAPRIN1,
OPHN1, ENSG00000276873, HAS2-AS1, GNMT, BLTP2, VCPIP1, ENSG00000277041, MANBA, LINC01287, AC008734.2, MIR3188, SPTY2D1, ARPC2, BTN3A3, USP35, ENSG00000268279, DHODH, SNTB2, DYNC1H1, MT-RNR1, PABIR3, TMEM132A, SSH3, EPN3, CLPP,
MAMLD1, AP002907.1, ST3GAL1, ZBED5, PI4KA, HNRNPF, RNVU1-1, DDX31, MCM8-AS1, TMTC1, SMIM10L1, TMEM94, LPAR3, SYAP1, WRAP73, ZNF582, DPH6-DT, RCSD1, AC123912.1, NR1H3, ATXN2L, MIR6819, MLLT6, LOC100505942, BCAR3,
ZFR, MRPL27, ENSG00000279473, AC074050.2, JUNB, CEP83-DT, LOX, AC135050.3, KLHL22, PTGS1, PERM1, ENSG00000269110, DMPK, ENSG00000222515, COX7A2, PIGZ, AC003102.1, GUK1, RNU7-80P, DCTN3, RN7SL442P, GCH1, LINC01460, ENSG00000238251, ENSG00000257489,
PITRM1, PDS5B, H3P1, PRMT1, ENSG00000231920, PWP1, DCAF4L2, TGFBRAP1, ZMYND11, PLSCR2, ATP13A3, RPL22, PHLPP1, CDCA8, ATP5F1A, ABHD14B, ENSG00000202360, AC004771.2, FXYD5, AC002465.1, B3GALT1-AS1, CNOT3, COPZ1, ENSG00000228737, IBA57-DT,
TBC1D12, CYP2U1, EMD, HSD17B7P2, LTC4S, AC137630.4, GSK3A, ENSG00000260498, ENSG00000239969, SOCS7, USF2, AC010542.4, CBLB, ZNF451, ENSG00000255292, MORF4L2, EARS2, CYSRT1, SLC12A9, PPP4R3B, AC124276.1, COA4, CDK13, KIF18A, CAPN15,
ENSG00000261886, TNKS2, POLR1E, NACA, STMN1, RAB19, ATP23, MEIS3, SLC25A24, AC131009.3, EXOSC4, ENSG00000279742, RPL23A, LAMTOR2, H4C13, MAGOH-DT, TAT-AS1, DNAAF4, UBAP2L, IMP3, ENSG00000214433, NOVA1, RAE1, INCA1, ALS2,
TTC21B, LTB4R, RANGRF, NFKBIZ, AC018521.3, PRMT2, DEPDC5, ENSG00000234219, TIGAR, POLRMTP1, CHST12, ANAPC16, FCGRT, PMS1, ENSG00000278334, SNRPD2, PGD, DENND4C, KCNG1, OSBPL11, LOC124904522, LMLN, MTF1, RAB4A-AS1, MED14,
CFAP141, POLA1, RNF225, RBM12B-AS1, UFD1-AS1, KIAA1143, FBXO7, MARCKS, HEPH, DIO2-AS1, HBM, GDPD2, RPL8P5, VDAC3, AC090826.2, CCDC61, ENSG00000251484, TXNDC16, NKX3-2, AC015727.1, HIGD1B, ENSG00000237945, ENSG00000266282, ARL5A, C16orf86,
AC067930.1, RABEP1, PLK3, RBCK1, MRPL44, MIR223HG, ENSG00000255439, CTSW, NAE1, XRRA1, SSNA1, KHDC1-AS1, LOC124902828, HS3ST1, ANKRD6, ENSG00000253882, TTTY15, LRP8, ARHGAP33, KAT5, THEM4, AC073283.1, ENSG00000279753, CLEC2A, SALL4,
AC135782.3, RN7SL736P, GRID2IP, CSTF1, THSD4, LINC01589, MTO1, PDSS2, FHIP2B, AC244093.4, PTPRC, MIR3193, ENSG00000230526, SLC12A5, GGN, ASH2L, AC026401.3, MIR1289-1, GULP1, BAG4, LINC01852, LOC127814295, KIF2A, PLEK, FSD1,
ALG8, LINC00974, HOXC4, ZNF107, SON, COIL, ENSG00000225969, HGS, ANKRD11, RTKN, DOCK2, RABGAP1L, ENSG00000254699, UPK1B, AC007292.2, NOMO3, ABT1, OST4, SNORD19, ZNF827, H2AX, RRP7A, ITGB7, MIRLET7IHG, ENSG00000270811,
TDRD7, CLCN6, CCDC134, RRAGB, ENSG00000235189, MIR2053, SHLD1, ENSG00000253395, CTU2, BRMS1, ATG7, FAM111A-DT, KLHL28, ENSG00000231802, HEXB, ZYX, ZRSR2, ZNF382, PANK1, PITX1-AS1, MPC1, RNF166, AC011933.2, SMAP2, SAMD14,
TET1, NIBAN3, ASAP3, TRIP10, ANKLE1, LINC02525, EEF1A1P23, PPIL1, ANAPC15, FOSL2, SLC25A20, ANKRD27, VN1R106P, SNORD97, ENSG00000230955, CEBPZ, ACLY, SLC22A23, TAGAP, ABHD13, JMJD1C, CCDC138, ENSG00000277511, STAG3L1, ENSG00000248278,
SPART, DDX28, NBEA, ISL1-DT, POLR2J2, ZNF48, GNL2, ZNF503-AS2, RNU7-140P, ARHGEF3, MIPEP, CGB7, MIR6786, GPN3, ZNF667, GPLD1, AC095057.2, TRGV7, WARS1, GPR160, COMMD2, AC074044.1, TOP1MT, SVBP, TEN1-CDK3,
ENSG00000249249, RTL8A, GPX1, RECQL, ENSG00000251161, TRPV3, SORL1, PWP2, PDXP, MYD88, ENSG00000280032, ZGPAT, ARID3C, HSPBP1, ENSG00000239445, RC3H2, ENSG00000259786, CORO7-PAM16, LYPD3, ACADVL, LOC105370103, HSPA6, LRRC3-DT, PODXL2, SMARCA2,
TMEM105, CHRNG, METTL14-DT, OR2L5, AL138963.4, SLAIN1, NGRN, AP000721.2, SIKE1, ZFYVE16, DDX17, ENSG00000262791, DICER1, MAP3K21, CKAP2, LINC00652, ENSG00000279306, LINC01116, SPAST, ACAT1, ENSG00000257155, RPL23AP66, AC008569.1, CENPF, SSBP2,
SVIL, LRBA, SPON1, MAP1S, EZHIP, DNAJC5, XAB2, SNORA61, SRRM5, COL6A4P1, UCKL1-AS1, ZBTB11, RPL7A, BISPR, ENSG00000253552, PLCH1, AAMP, CCND3, ENSG00000224043, ZC3H18, GPBP1, TMEM70, DBF4B, FALEC, NUBP1,
CHD9NB, PDP2, CYTIP, KANSL2, NCDN, SYNPO2, CAMTA2, ICAM4-AS1, MYB, ENSG00000280233, TXNDC9, CDK7, EDEM3, PPIA, ENSG00000269859, BCKDHA, PBXIP1, KAT2B, HIF3A, RPUSD2, CCNE2, AURKC, NPM1, ZNF106, KIF23,
GPN2, TTYH2, SLC44A1, AKT1, MIATNB, AC006042.1, AC004466.3, BAP1, PRC1-AS1, ENSG00000279886, GPR19, BCAT2, RBM4B, RNA5SP463, LINC02471, WARS2-AS1, FGF9, CERS4, CYBB, SPNS1, DCAF13, CAND1, CFAP184, ENSG00000225264, AL662884.1,
LY96, SEM1, S1PR2, CYCS, RN7SKP64, ENSG00000237753, CAMK4, EIF4G2, ENSG00000236960, AC004492.1, TCIRG1, ARID2, CNTFR, CYTH1, SLC16A3, AGBL5, EHMT2, CIMAP1B, ZNF850-DT, MICAL3, IFIT2, GALE, FBXL6, MED29, AC105935.1,
ENSG00000213228, CHCHD5, GTF2E1, RNU5A-1, AGPS, ANKRD52, YPEL2, ZNF519, ENSG00000280121, AC016738.1, BCL2L1-AS1, FAM86B2, ELOB, KCNK5, MCM8, ZNF780A, ENSG00000263585, GOLGA7B-DT, SLC16A1, CFAP54, HADHB, EPCAM, ADAMTS3, SRPK2, PLD1,
IQSEC1, POLR3B, AC007950.2, AP1G2, DHRS2, AC015911.2, ZNF714, PKMP3, ENSG00000279122, NOCT, ELN-AS1, HERPUD1, AL138767.1, BMPR1B, NUFIP1, TRIB2, ARRDC1-AS1, AC116036.2, AC021739.2, AL118558.3, NOC3L, AC027644.3, SDHAP3, CFAP69, TFB1M,
P2RX2, DNAAF10, SMIM13, HECW1, ZNF730, ZFHX4, ZNF487, SRRM1, SNORA4, ENTPD7, IAH1, CAMSAP3, ATXN2, AC012615.1, KITLG, KIAA0513, ZNF181, TLK1, CDIP1, BTG3, TNIP1, ZNF225-AS1, PIP4K2C, ENSG00000253582, DPH6,
NFIB-AS1, KARS1, ZNF69, EPCIP-AS1, RPS3P3, SLC5A12, ENSG00000267676, MRPL51, ENSG00000217078, AL390195.2, NDUFA11, MEIOB, ENSG00000239911, SOHLH2, HPS1, CARS2, AC019131.1, LOC100420066, ENSG00000267185, YPEL5, CD27, GTSF1, TMEM183A, ANKRD11-DT, LINC00886,
LARP4, PPIH, ARMCX6, SNORD58A, MTPAP, ENSG00000282527, HK2, ATP5IF1, LHX3, FASTKD4, LOC124903667, ZNF671, ENSG00000271727, NDUFS3, C11orf71, ENSG00000245768, ZNRF1, ID2, ITGB1BP2, ENSG00000256566, HPGD, GASK1B, RNU6-611P, KF459542.1, AC110285.5,
COX15, LOC124906144, SOCS3, HLA-A, ENSG00000275468, HMMR, NFAT5, AC107375.1, CLK2, LINC01990, ZNF395, SNHG26, COCH, UBXN2B, RCC1L, SETD6, NIBAN1, C15orf40, FAM186A, AC013480.1, UBE2D1, LAT, TSACC, KANSL1L, MIR7-3HG,
ENSG00000264058, DDX59-AS1, LTAP1, MST1R, ADCY6, AC243585.2, PWWP3A, C22orf23, SIRT7, ADNP2, ZNF528, SLC2A13, PRORP, GFI1, GTF2IRD2, AC006238.1, SHMT1, ENSG00000232554, LOC100419318, COASY, ADAMTS4, TBC1D9B, METTL2B, AC002456.1, ENSG00000132832,
ENSG00000249898, ZNF844, HIPK3, NSMAF, HGH1, LINC01511, ENSG00000234663, RASSF5, ENSG00000280426, AL590714.1, LINC02366, NKPD1, VASH2, MIR34AHG, CFAP96, H2BC26, PDZD11, APH1B, DIAPH3, EPS8L2, AC019254.1, DUSP12, CASK, ENSG00000271200, TIMM17A,
MIR642B, BX470209.2, RNU6-900P, MIR3682, SARDH, COMT, DPH1, SNORD72, ENSG00000260992, EOLA2, CACNA1H, PPP1R3E, ENSG00000271664, KCNJ5-AS1, AC015813.4, ENSG00000235042, AMT, CILP2, ERI1, NUP37, EXOC2, ENSG00000278077, CUEDC1, CHST14, VCAN,
AC020922.4, AZI2, ENSG00000260281, ENSG00000262352, SMDT1, MZF1, F2R, ADAMTS7, PITPNC1, ENSG00000251604, ENSG00000267699, PDLIM5, ENSG00000230658, ZBED2, AC005229.4, LRRC37A6P, LSM6, ENSG00000257921, BRAP, ENSG00000283528, STXBP5-AS1, ENSG00000254791, ERC1, LSG1, AC100786.2,
RBM47, ENSG00000249679, ENSG00000224157, MYCL, XAGE5, AL391834.2, GLUD1P2, DUOXA1, SAP30L, LRRC25, CFL2, BOLA2P3, AP1M1, DNAL4, SNX13, RPL26L1-AS1, IL27RA, AC074212.1, LOC124900922, CNIH3, AC016907.2, CSE1L-DT, TGOLN2, DCUN1D3, SKP1,
PLS3, PPRC1, LYPLAL1, SLC12A4, UBA5, AC009303.3, ENSG00000272053, DOP1A, ENSG00000279311, ATP2A1-AS1, LOC124900372, AC093152.1, SLC27A6, KHSRP, PLK4, PGLYRP2, AL662844.4, MIR6859-1, ENSG00000261588, BASP1, RHBG, ENSG00000199815, C22orf39, AC092535.4, AC008878.4,
BLOC1S6, AC027682.5, TCEAL4, PPP1CB, GLUD1P3, TMEM183AP2, ZNF781, ARHGAP17, TMEM238, MAML3, FIRRM, LMX1B, GATD1-DT, EMP1, ENSG00000272081, LYPD6, HBG2, SLC25A23, PMM1, LOC105371083, MTX2, ATOSBP1, CYP27B1, PPP1R42, TLE3,
KLHL3, SOX6, ENSG00000234832, TBC1D14, MZT2B, LITATS1, CREG2, FDFT1, SCAP, SCFD1, ENSG00000230185, LINC02310, ENSG00000258017, ENSG00000267552, RASAL2-AS1, SNORD63, PARP9, AC074032.1, FBXL4, KLF13, SLC25A15, PAQR3, B4GAT1-DT, SCAMP2, SNORD57,
PRKCZ, OMA1, PAH, ERAP2, HARS1, PWWP2A, CHD8, PALLD, PTAR1, ENSG00000257520, TRIM17, MIR221, SNTB1, GTF3C5, PALD1, CNOT7, ZNF225, CYP24A1, SLC29A2, EMC8, AP000864.1, POLR3A, AL592211.1, RNU6-925P, CD320,
MYO5B, AC114760.2, CT62, CRELD1, CALR3, HEATR4, MIR3199-1, ENSG00000267110, WLS, CPLX1, ZNF559, ENSG00000255606, DRAM1, PAQR4, AC211433.2, ENSG00000258677, MZT1, CDC7, THBS4, CHRNE, OPLAH, EHHADH, KCNJ2-AS1, CREB3, DYNC2LI1,
SAG, RANBP3, ENSG00000259424, ZNF415, EPPK1, ENSG00000260910, CHMP4C, KIF3B, ENSG00000253173, VPS13A, TMX2, ENSG00000256407, INKA2, MSANTD3, PELP1-DT, TFB2M, RPS12P28, ZFC3H1, PRXL2B, SNORD61, AL645608.5, ENSG00000258384, EEF1D, CNIH1, ROR1,
STAT3, AC005785.1, MUTYH, PRRT2, ADNP, CFAP418-AS1, WWP1-AS1, DSE, MIR6719, ENSG00000256377, ENSG00000268107, VN2R10P, ENSG00000262587, ENSG00000272994, PPP6R1, IRF2, MAGOHB, GRPEL2, AGPAT5, SLC35G2, SYPL2, TWSG1, DAGLB, EGFL7, AC020659.2,
LINC03034, CCDC126, IQCH-AS1, CDKL2, NSD1, NOP56, APCDD1L-DT, AGO1, PUM3, KRT23, ARK2N, C6orf89, CLIC1, SPAG4, ENSG00000261029, RNU6-223P, AC005523.2, AC012150.1, ZNF649-AS1, TPM4, RN7SL258P, AC092336.1, DCAF4, DYSF, ZNRD2,
DGKG, PDIK1L, CHD1, AP1S1, TFRC, ARHGAP19, SASH1, DEPDC1, KXD1, ENSG00000279708, MIR1915HG, PTPN13, LIPT2-AS1, SNRNP25, COPS7A, ACVR1B, CD24, AC073508.3, MORN1, WDR35, ADCY3, FKBP10, LINC01410, YARS1, LINC03065,
TTL, LNCTAM34A, SOX12, SPIDR, FBXW2, ENSG00000229190, CRELD2, PRRX2, GXYLT1, VWA1, CCT8, LINC02210-CRHR1, EAPP, CXCR6, MIR1238, USP31, SNX11, IFT74, CMTM7, ENSG00000237004, PAIP1, NCBP2, FANCL, DPH5, ZNF791,
ENSG00000279889, FAM86DP, ENSG00000279599, CHDH, TNFRSF11B, LINC02633, GCC1, ENSG00000249590, AC010327.5, TSPAN31, AC100791.1, PORCN-DT, AC090607.5, MT-ND3, BCHE, ENSG00000262633, PRR14, TFPI, MYEF2, AC022113.1, SHROOM2, STEAP2, MIR23A, SEL1L3, CHURC1,
SETD9, MRPL37, VWA5A, EML5, CNNM2, MTCP1, GTF3C2, GALNT18, FBN2, FRMD3, AKAP13, DPY19L2P2, MIR645, ENSG00000274721, CLUL1, SLC9B1, FAM174C, CEP162, SMIM29-AS1, NUMA1-AS1, DPH7, PPARD, BCRP2, ENSG00000260156, ZBTB25,
FARS2-AS2, SLC25A21, POM121C, AC011491.3, CCDC200, UNC5A, HEBP2, FOXD3-AS1, NKAIN1, POPDC1, FANCA, TMEM123-DT, ENSG00000258311, MRPL45, FAM169BP, ADD3-AS1, CENPX, RNA5SP440, HIP1R, AL021707.5, BCOR, AC127024.4, YWHAQ, NR2F6, MMP7,
LOC124900282, RANBP9, LENG8-AS1, SERPINH1, LINGO1, SNORA2C, AC010761.4, ENSG00000257221, ENSG00000263212, KLHL2, ELF1, SLC16A5, MLX, ENSG00000266969, AC092794.1, CGNL1, XRCC3, RN7SL1, TLCD2, MCIDAS, KLRD1, ENSG00000250099, EPN2, AC008406.3, NCKAP1L,
RPL15P16, AC087741.1, ENSG00000246889, LINC01635, OTUB2, TTC39C-AS1, FAM149B1, HOXA10, EHBP1-AS1, ENSG00000259164, MT-TD, STOM, IFITM5, HAR1B, GNAS, RWDD3, TTLL3, NMD3, CDHR3, CDKN1A, TNFAIP3, ZNF22-AS1, TEF, LINC01607, RN7SL381P,
HIP1, SNORA36A, TGFBR3L, RNF19B, ALDOC, IFT27, SF3B3, SH3GLB2, ZBTB2, GEMIN5, BEND5, MS4A13, AC134772.1, SLC5A10, ZNF280B, ENSG00000280152, MBLAC1, ECT2, OSBPL9, COQ2, GEMIN8, DERA, ENSG00000274769, ENSG00000228956, TFAP2C,
ENSG00000268133, ENSG00000197376, YIPF4, TTC6, ECH1, HILPDA, RSBN1, ENSG00000259848, R3HDM1, LSM3, COX19, ZFP1, ENSG00000203761, PPP1R15B, RPGRIP1L, ARHGEF10, VCP, CCSAP, LINC01221, ENSG00000237436, TFEC, ENSG00000263809, LOC105372990, PINK1, ALG12,
FBXW5, RPS27AP4, AC006157.1, MT-CO1, RAB13, PFDN6, ZNF358, ZNF418, CCNB1IP1, CLIP4, AP3B2, KIAA0825, ENSG00000262333, TTC14, PIGP, AC019131.2, LINC01606, LEF1, CNTD1, PPARGC1A, TCF24, FECH, ENSG00000269069, AL645608.4, CDK2,
ENSG00000282870, APBB1IP, ZC3H4, C6orf132, KPNA5, SNORA63, DDAH2, AL450344.3, ZBTB6, THG1L, ERG, EPB41L1, LOC124900246, FAM91A1, AC004528.2, ADGRG1, UHMK1, TOR1AIP1, XKR6, CD300LG, MIR27A, PPFIA4, CLSTN1, ARFIP1, SUCO,
ENSG00000268149, RALB, ZSCAN2, TMEM208, HSD17B1, ENSG00000267174, TMEM160, TBXA2R, FEM1C, UTP25, DCTD, SCAF4, ENSG00000283233, CLIC5, CACNA2D4, PLCD3, C1orf174, CAMKMT, TPT1, HNRNPUL2-BSCL2, ARHGAP26, SERINC3, ROR2, JUND, LINC00641,
ZNF91, VPS33B-DT, SLC25A38, SH2D4A, ENSG00000226419, ENSG00000248778, ENSG00000273472, LOC105370532, RPL37, FBXL9P, ZNF280A, PEX39, RNA5SP25, SAMD9L, MCPH1, CCDC51, VAMP1, NUDT4, BHLHA15, ENSG00000280161, PIGH, ADIRF, CDK6, PES1, MRPL12,
CHILL1, DYNC2I1, LGI3, ATXN2-AS, ORAI1, IGFLR1, NUDT16L2P, NAA40, WDFY3, ENSG00000241146, IMPDH2, IL24, UBAP1, RPL13P14, DDX49, SNX21, MTATP6P22, NCAPD3, RAB1B, WDR11-DT, STARD3NL, TRIM62, ID3, SLC25A14, GPR18,
RPAIN, AC092757.3, ZNF236, CA15P1, IGF2R, Z99572.1, ENSG00000262302, ENSG00000259215, MYL12B, GSK3B-DT, CNBD2, AC009107.1, FAM110B, PSTPIP1, HACL1, CACNB2, MXRA8, CYP1A1, KRT80, STAT5A, MRTFB, IGHV1-69, HMGB1P5, AC009996.1, ENSG00000260669,
ALKBH6, HERC2P2, NFIA, CAMK1, CLOCK, FAM13C, ZFYVE21, RPL17P41, TSPO, B4GAT1, SH3KBP1, BATF2, SPAAR, EGR4, STK4-DT, AC008897.3, CDC42EP2, LOC124900296, RAB29, STT3B, MED9, IPO9, SRPRB, ENSG00000225808, AL117332.1,
CORO2A, RPS12P18, MAPK8, CNIH2, AC002553.2, ATG16L1, NCOA2, SNORD18B, KCTD1, PGAM1P5, MAN2A2, ENSG00000283577, CSNK1G3, ZNF93, PPM1K, CPA4, ZNF432, ENSG00000229291, LRRFIP2, LINC02870, CTPS2, ENSG00000228065, ENSG00000244265, HNRNPA3, AC011815.1,
XYLB, MST1, NME3, ZBTB21, CSNK1A1, AL353803.5, CCDC25, MIR3189, UPF1, PNKD, ZNF687, CCDC15, UBA3, FTX, CTTN, C3orf52, AC093726.1, ROGDI, SFT2D2, KCNJ11, CDC45, RPL32P29, TRANK1, LIPE, MAP2K4,
TFAP2A, PDCL, MYO15B, GSTM4, ANKRD20A11P, TMPPE, SNRNP35, SNAPC1, RPL35A, AP001062.1, DGCR8, ENSG00000277444, RIBC1, SHC4, LINC00574, TMEM17, YWHAE, ENSG00000233246, KMT5B, DXO, LINC01366, ENSG00000245552, JARID2, INSR, EEF1B2,
ENSG00000279086, OSTM1, BBS9, AL162311.3, GUSBP2, OSBPL3, TMEM220-AS1, PRPF31, IGKJ5, AL691403.2, AC114810.1, ENSG00000203497, TIMM23, ERMARD, SYT7, TSEN54, GCDH, RFC2, RAD51C, TNFRSF13C, MIR6781, SLC9A6, ENSG00000267191, SNORA70, ENSG00000271918,
ABCA5, FEM1B, AL161729.1, MALSU1, H2AC12, ENSG00000268364, AP001269.4, FGF22, MIR4514, AP1S2, MIR3591, TPCN1, NFE2L1-DT, MIOX, AAAS, GAS2L3, PRRC2C, ZNF726, PPP1R37, BOD1L1, NFYB, ENSG00000259238, ENSG00000249116, LINC00933, PLIN3,
PLCG1-AS1, AC005625.1, SMO, AC016876.3, MIR210HG, ENSG00000272502, ZNF620, GPA33, COPE, SCN8A, GPSM3, TOR2A, GRK5, SMIM10L2A, ZNF354C, ITFG2-AS1, CD40, AGGF1, AL353801.2, YIF1A, LOC100507053, PLA2G4A, CLASP1, LINC01215, AC012184.1,
LOC105372480, RDM1P5, ENSG00000260899, ZNF32, ANKHD1-DT, MYL12A, AL031289.1, ITPKB-IT1, ENSG00000271949, VSNL1, ENSG00000257355, MIR5692C2, P3H2, PGLS-DT, LOC124903398, C16orf46, NBEAL1, PRH1, SMIM19, WDR37, PHF3, CBLL1, RNF130, SYF2, NOPCHAP1,
ENSG00000279320, ENSG00000257052, MAN1C1, ENSG00000283355, MIR4425, MIR3663, ZNF230-DT, LOC645967, TSPAN19, CEP83, MPST, AL583722.2, GPC1-AS1, OTUD6B-AS1, CDK5RAP2, ANKRD17, PDS5A, GNAT2, MIR616, YBEY, EIF2D, ALG1L2, LINC01703, CCND2-AS1, SRCIN1,
PATZ1, RN7SL600P, PROSER1, DEPDC7, ENSG00000258465, CPLANE1, UBL7, ENSG00000227201, IRAG2, ENSG00000279364, IFTAP, USP33, GLI2, HSD17B14, PSMB8, PPP2R5C, CYP39A1, AC106028.4, EMSY, FGFR1OP2, LRRD1, ELOVL7, LTN1, DDAH1, TACC3,
TDRD3, ENSG00000230617, TAB2, QPRT, NRIP2, LOC124904890, SPRYD3, DNLZ, CABIN1, TCP1, PLSCR5, AC007663.3, ENSG00000283142, GPX8, ENSG00000280550, CCR9, CWC25, THOC2, ZMYM4, LENG9, ERF, CHERP, TTC39A, PFAS, FGF21,
COX7B, COX6A1, RAC1, POLR3D, STX16, ARHGAP44, NOTCH2NLA, KPNB1-DT, MGLL, DRG2, ENDOU, NOL11, SNORA3A, TNFSF13, AC079834.2, POC5, AC005954.1, MIR1291, EEF1AKMT2, KLHL21, ENSG00000215790, CD99, SNORA23, SDR39U1, NDOR1,
ENSG00000263620, ENSG00000264860, CDH13, SPMIP8, SCLT1, TXN, PSRC1, MAT2A, MCCC1, VAV2, ENSG00000239332, FGFR4, ENSG00000254732, GLCE, LOC124905119, SIGMAR1, AMMECR1, IGSF9, PDZD8, ENSG00000244295, TSTD3, TPR, MYOM2, AC135012.2, NPM3,
AL359636.1, JTB-DT, AC026202.3, EFEMP2, MADD, AC004148.1, KLHL32, KIZ, CDC14A, ENSG00000276784, ZNF8-DT, EGFR, AL139317.3, ZNF436-AS1, POLK, HECW2-AS1, ENSG00000261147, CHMP4A, CNTN6, GMNN, MRPL20, NUDT22, ALYREF, AC140725.1, EZR-AS1,
CYB561D2, CYB561D1, RPS16P2, ENSG00000272282, RAB26, CTDSPL2, TRBV7-9, TAF1A-AS1, SIPA1L1, NUB1, FAU, ENSG00000271853, AC010336.3, RN7SL306P, GLI4, ZDHHC4, NEU1, AC011498.2, SAPCD2, ENSG00000254692, RPGR, TIMM23B, PIK3CB, LOC101927708, HCP5,
ENSG00000263884, SLC38A2-AS1, PDX1, SMAD3, FBL, ENSG00000227438, NDST1, AL354836.1, ASB8, UQCRQ, ACBD3, NTN4, H2AC7, URAHP, MILIP, RAB5C, FCHSD1, BRD10, SNORD41, AC087393.2, KLLN, AC009093.4, ERVK3-1, ENSG00000196096, AXDND1,
ITGB1BP1, RNU6-21P, ETV2, HEMK2, CEP72, AC087752.3, CHD5, RPS25, ZBTB7A, ATP6V1B1-AS1, AMMECR1L, LINC00612, PRPF38B, ZNF18, NOP58, ENSG00000279666, LOC124904535, TERC, CTDSPL, ZNF286A, ARID3B, TWF2-DT, WASL-DT, ENSG00000256151, NDUFB9,
HIPK1, DNAJC13, AL352979.2, SVIL-AS1, RTEL1, ALDH1L2, ZCCHC10, IFI16, AL031848.2, EPG5, ZNF345, EPOP, DDX11L17, SFTPC, CFAP58-DT, SUSD2, LUZP1, LINC00960, PHACTR1, TMEM150C, NRP1, PCDHB18P, SEC11A, MTERF2, ZNF786,
SYNGR1, NDUFS7, TNFAIP2, ENSG00000275948, MICU3, RPL10P15, PDZD2, ENSG00000228872, ENSG00000255992, DNAAF1, MIR4470, USP8, AC005486.1, REXO5, MTARC2, INSIG1-DT, NECAB3, ENSG00000269749, PCBD2, RAC3, PTPMT1, AC087388.1, ZNF146, STAT6, ENSG00000233902,
ZNF347, FOXF1, AC011498.1, IP6K1, ARHGAP25, AC131212.1, LAMA2, NUDT5, POLI, CLIP2, PPP2R2D, AL451069.2, PIGG, ZHX3, ADAMTSL3, ENSG00000235079, ITFG1, GPATCH11, ENSG00000279407, STK31, RAPGEF2, RN7SL473P, AC026191.1, CFL1, HMGN2,
ZDHHC9, LTV1, MCOLN2, ZMYND15, H3Y1, S100PBP, ADPRM, TIAM2, SHROOM3, HIGD2A, SYS1, TBC1D24, DCUN1D2, GTF2H5, DYRK3, SOWAHC, RRP7BP, AC023137.1, AC005523.1, MFHAS1, ODF2L, CDYL, SNRPA1-DT, POGLUT1, ENSG00000180610,
ENSG00000223804, MPI, ENSG00000268510, ZFAND1, SUGT1P1, RPL18A, ENSG00000275386, NOP9, TMCO4, MIR661, RPS27AP8, NLRP2, PUS1, ABCG2, USP42, RPL23AP8, PLXND1, MAPKAPK5-AS1, AK1, GPR155, EFCC1, PPARA, EIF4G1, MIR30A, ARHGAP29-AS1,
DMKN, PPP4R4, MSH3, CRISPLD1, CROCC, RPP38-DT, LINC01778, MRPL14, MTARC1, MIR1225, USP46-DT, ENSG00000236430, MSMO1, FAXC, FAM185A, AC067751.1, ENSG00000232600, AC073389.1, THAP8, ENSG00000259657, LINC01391, JAGN1, FXN, CFAP58, EPHA4,
DEPDC4, SANBR, AC068473.5, RNU6-930P, CRB3, ZNF486, GUCY1A2, RIPK4, EOLA1-DT, C1orf105, ZNF321P, PITX1, TRIM41, RHOQ-AS1, MAST3, RN7SL716P, RNU6-826P, CYFIP2, SMIM29, AC016700.3, PPCDC, AC084018.1, FNBP1L, TTC9, ENSG00000214646,
DPP7, INTS7, CNEP1R1, GCLM, ENSG00000227398, JADE1, CTBS, PAK1IP1, RN7SL239P, CKAP5, ENSG00000262728, PDK1, MIR640, YBX3, MIR6807, RASL11B, AC090587.2, GALNT1, SORD, ZNF468, TMEM263-DT, APOBEC3F, EIF2AK2, TMEM18-DT, RTBDN-AS1,
ENSG00000228201, RANBP2, GZMOP, ENSG00000224128, AC074286.1, LINC00240, MIMT1, PTK2, SLC30A5, MIR7155, RPL29P1, RMND5A, PITPNB, ACBD4, HOXA9, APMAP, IPMK, GGCT, ARL9, RNU7-49P, SSU72-AS1, THEMIS2, WNT10A, SNCG, ABTB1,
THAP2, MIR6090, ABHD17A, CXCL1, PPT2-EGFL8, ARID3A, NTMT1, MTM1, HNRNPC, AC073842.2, ZFTRAF1, MAP1A, AL049612.1, FKBP9, EIF2AK3, HERPUD2, DPF1, RPL18, MMP17, NOXA1, SF3B6, SPRY1, CHCHD1, AL451085.1, TINCR,
SCAF11, SYNGAP1, MYG1, RF02164, POU2F1, KDM5B, ENSG00000241043, ENSG00000144455, PPFIA3, UFC1, AL133453.1, SNORD22, CES3, AC104187.1, RNF10, AKR1C1, ALMS1, FAM168A, TTC33, BACE1, SMIM10, EN2, MIR597, LOC101930100, AC068025.1,
PRKAR1A, AC069213.1, HCG25, PPP4R2, ADAMTS17, ENSG00000257488, AL592295.4, HSPG2, CD96, RPS3P2, PGBD2, SLC12A7, RBFOX2, CXCR1, ZCWPW2, SCN4A, ARL3, ENSG00000267986, VCX, ZBTB5, MIR4734, CCDC181, ZFAS1, ERBB2, PARS2,
FOXO4, WNT2B, CGN, ENSG00000255299, SP100, ILDR1, CUL1, TBC1D8, ENSG00000205534, RNU7-1, LINC01608, JAZF1, ENSG00000270604, AC026785.3, RNU1-89P, ENSG00000231976, EGFLAM-AS4, MIR4656, B4GALT7, FRG1HP, TCEAL9, ENSG00000218233, AC005180.2, HMGN3, BMAL2,
ENSG00000271048, MIR128-2, LINC02055, LEF1-AS1, ISLR2, SEPTIN3, BORA, GDA, RNPC3, RASA3, STK25, BCAS4, TNFSF12, GPC2, KNTC1, C18orf32, GNB4, RPL28, ZNF28, ENSG00000256100, LONP2, FHIP1A, ZNF701, SDHC, TAX1BP1,
RPS6KA3, MAGT1, FZD4, ZNF33B, COPS3, ACO2, VGF, ATL3, MIGA1, HDAC10, TNNT2, CRYBB2P1, SLC9A9, S100Z, GET1, B4GALT1, ENSG00000229970, CHP1, AC005972.3, ENSG00000233720, AL162742.1, AC011511.3, IFRD2, PJVK, TEPSIN,
STIMATE-MUSTN1, ENSG00000198106, SF3A1, CCNF, TIMM21, UNC45A, GMPPB, ENSG00000260778, ENSG00000249786, MIR4284, RASL10B, ENSG00000273299, FTO, PFKFB3, GORASP1, COQ10B, BBLN, TMEM132D, NAP1L1, EBP, HIF1AN, NDUFAF2, SNX29, RNU2-17P, HAP1,
DUSP28, PPIE, SMTNL2, TESC, PDXDC2P-NPIPB14P, ETFRF1, MIR548D1, DIP2B, ENSG00000268889, NTM, TSHZ1, MARK1, CPVL-AS2, HILPDA-AS1, STK33, FNDC11, TASOR2, STAP2, TNFRSF19, RFX7, CDC42BPA, DDX18, USF3, EXO5, HECTD4,
PDCD2, ENSG00000230337, SNHG3, HSPB9, PTBP3, AC119396.1, ENSG00000272734, AP001062.3, KCNH4, NETO2, ZNF444, SNORA48, NME1-NME2, MFAP4, MCOLN1, ENSG00000267278, TTLL9, COPS9, AC087276.2, EHBP1, ITGAE, ENSG00000111671, AC116609.2, KCNH2, AC015712.1,
EFHC1, N4BP2L1, MOGS, FTSJ3, FIZ1, PTH2R, TLCD5, TNNI3, CASP4, AC022509.3, RSPO4, CATSPERQ, AC006116.9, PKMYT1, PLEKHH3, ADIPOR1, ZC3H6, LIMCH1, GRB7, RAB35, IFNGR1, PLEKHB2, ENSG00000248881, RRM2B, CPTP,
FAM86FP, AC018766.1, AC005759.1, AL138995.1, SHC2, AUH, ENSG00000280351, TSPAN3, PPP1R3C, ENSG00000250692, MLLT1, BICC1, ZBTB33, MTMR14, AL023803.3, TRAF1, RPL39L, AL807752.5, HTATSF1, ZCCHC8, CISH, GID4, ZNF329, UNC13A, ZNF688,
ENSG00000249357, ENSG00000263606, PRR25, PRAME-AS, C1orf216, CROCCP3, SMG8, OLFML2A, ZNF252P-AS1, MAIP1, AC112236.2, ENSG00000267512, ALKBH8, TSN, GMFB, PRAG1, SLK, TRIAP1, PEX13, SCARNA11, LAG3, AMFR, TCIM, PIGM, SSR4P1,
AL590705.1, SNORD37, EFCAB13, SELENOK, AC010271.2, TMEM192, AL049840.5, THAP11, VPS39, AIFM1, CBFB, AL499627.2, FOXD3, PUS7, RMDN2, AL360181.1, ISL2, LOC105377134, SLC25A53, LOC124900443, ATF3, RABGGTB, AC004522.3, SAPCD1, NALCN,
BICDL2, MIR4449, ENSG00000272104, ZXDC, DCUN1D1, RNU6-920P, STX6, CBX3P2, ZDHHC8BP, TPRN, PEX19, CDS1, MICAL1, MAP7-AS1, NLRP7, ATP1A3, NR2F1-AS1, ENSG00000267179, SYNCRIP, ENSG00000214546, LAMA5, CERCAM, AL590666.1, PPP1R12A-AS1, MED24,
AIF1, MIF4GD-DT, PPCS, CEP85L, EWSR1, HNRNPH2, VAC14, ZBTB20-AS4, AC087289.5, ENSG00000218586, AL445584.2, AL604028.1, SNX10, TMSB15A, AC010336.2, MYH7B, ICA1L, ENSG00000280893, VASN, GNB1L, DCAF10, FBXO15, CHRAC1, CEBPB-AS1, ADCY10,
KLHL12, DHH, ANKRD13C-DT, DHX33, RBM45, FAR2-AS1, PLK5, M6PR, UBQLN1, ENSG00000283321, DDA1, RNF217, SNORD12C, AC008906.1, GPR137B, GSTP1, KCNC4, RPS6KC1, ENSG00000273154, CD2, GEMIN7, ARFRP1, H2AZ2-DT, CD164L2, ZFPM2,
RNA5SP351, CAPN2, BICRA, PRPF40A, ZNF490, IPO11, FAM228B, MC1R, C4orf36, MIR4736, STK38, ENSG00000251131, SNAPC4, ENSG00000245958, ENSG00000276107, PRDM6, PRPF4, ENSG00000233825, MT-ND2, WDR25, LRRCC1, IGF2, AC134407.1, CDK2AP1, GADD45B,
SLC35F6, QTMAN, AC018926.1, TMEM186, CDC6, MR1, SP4, NBPF15, CMAHP, BNIP3P11, H3C6, FZD3, RNU6-1160P, MIR4466, NIBAN2, ENSG00000274817, ENSG00000259039, VRK2, ENSG00000269403, LOC124901449, MTHFD1L, CMC4, RBM8A, AL161729.2, ENSG00000245526,
CCDC86, MAST4, ZNF280D, SPOUT1, TPGS1, DGUOK, ETV1, RAVER2, H2AC16, SLC7A2, ENSG00000177822, RNF141, CIDECP1, UBE2V2, CLN8, FBXL18, ATP13A1, PIK3IP1, AC018521.6, MELTF-AS1, DNM3, TBL1XR1, ENSG00000256448, ANO9, ZNF429,
EEPD1, TRAPPC14, HMGN1, EVI2A, ENSG00000229186, LBX2, VSIR, ZNF235, SPTSSB, SPTA1, AC008750.5, TPST2, SRPK3, ENSG00000244036, ENSG00000226819, NKTR, DCAKD, ENSG00000267980, HELB, STOX2, AL358473.1, CTTNBP2NL, CUL3, RTL8C, AP001160.4,
PYURF, CCAR2, RPL32P3, RHBDD1, GNAZ, SLFN11, RAB33B, SNHG8, IQCE, CNOT4, LINC02577, ERN1, ENSG00000168852, GOLM2, PIGN, ARL6IP4, ENSG00000227671, ATF4, TUBGCP2, CAST, DALRD3, TNFRSF6B, KCNK4, DNAJC3-DT, ENSG00000272086,
LACTB, ATG13, ENSG00000279528, MIS18BP1, LACC1, ENSG00000235701, ENSG00000272692, AC243829.1, ENSG00000248861, PRPSAP1, TTLL6, MSLNL, LINC00858, ADM2, NHSL3, PPP1R13L, SLFN12, RTN2, NBEAP4, PPP1R9B, CLCF1, PABPC5-AS1, PRRG1, FOXO3, TCF19,
SLC24A1, RIMKLA, STX10, CCDC40, PKIA, BLCAP, AC027449.1, CERS6, CEP78, IL17RD, PLCL1, TBL1X, BIK, TNFSF9, MAGEB1, AL662844.3, LOC105372988, MTX1, CHSY1, FAM53B, CDC42SE2, BTRC, NENF, SNRNP70, ADCY2,
UBA6, LGALSL, ENSG00000273724, SORT1, TCF25, SRI, MRPS33, ZNF134, WDSUB1, SNORA53, ENSG00000283338, KIAA1549, XPR1, NBPF12, CA11, SH2D2A, ATP6V1A, MBD3, LINC01315, AC026471.1, RSPH4A, DVL2, YJU2B, AC092590.1, SYP,
RARS1, NTN3, C20orf144, AL365205.3, ENSG00000242687, SETDB1, FRAT1, ENSG00000197099, ADAMTS5, KIFAP3, FBXO21, ATG101, Vault-3, ENSG00000281584, AC138207.4, FIGNL1, AC020922.3, NUP58, RPUSD4, AC110285.6, ENSG00000280194, GRM7, UNG, RPS6KA2, KSR1,
FLJ30679, DSTNP3, NUTM2A-AS1, CBLL1-AS1, SLC16A14, RFXAP, TSR2, ZNF25, ENSG00000245059, ZSCAN22, RIC8A, SLC7A5-AS1, VRK3, SLC35B4, C12orf60, BRCA2, ENSG00000267740, ERICH6-AS1, GRSF1, FRG1BP, ENSG00000277072, C2CD2L, MLXIPL, AC099343.2, POU5F1,
AL161421.1, PGBD1, TARS1, SNORD102, CSE1L, CKLF-CMTM1, MRPL40, RMRP, BCDIN3D-AS1, MKLN1, CSGALNACT1, ENSG00000279029, MAF1, INAVA, AC024060.1, CECR2, KCNIP2, ENSG00000262810, MORN2, DCAF17, PARP14, GPR39, NICN1, ST7L, ZFP69,
GTF2A1-AS1, MRPS17, USH1C, AC116351.2, CSRNP3, CRBN, SLC17A7, ING2, AC022201.2, LINC00665, AGPS-DT, TRIM35, DNAJC14, SNX4, BTG1, CEP350, ENSG00000283396, ENSG00000215006, MAGEL2, GCK, RNA5SP267, TYMP, EBF1, ZNF260, UBE2G2,
CZIB-DT, ACTG1P25, GAR1, EDEM1, CACTIN-AS1, SNORD45B, LMAN1L, VIM-AS1, CRYGS, ZNF493, BMS1P4, MEPCE, ENSG00000279035, ENSG00000188223, PTGR1, SULT6B1, ARHGAP5, TBPL1, IFITM2, TMEM59, CPSF6, SPINK5, MAN2B1, AC012073.1, RPL7AP16

Factor: SUPT5H (SPT5 homolog, DSIF elongation factor subunit)
